# p53

Organism: Homo sapiens
Source: miEAA, NPInter mature

microRNAs (2):
- hsa-miR-125b-5p
- hsa-miR-339-5p
